# PMC10103842-DataSheet4.xlsx-TR57 GO DOWN-Transcripts Used

Organism: Homo sapiens
Source: Enrichr library Rummagene signatures
Set type: gene sets mined from supplementary tables of open-access papers
Resource: https://rummagene.com/

Labelled down (986):
AAR2, ABCB8, ABCB9, ABHD11, ABHD17A, ABHD6, ACAA1, ACACA, ACACB, ACAP3, ACLY, ACSL3, ACSL4, ACTA2, ACTB, ACTG1, ACTN1, ADA, ADD3, ADGRB2, ADRM1, AHDC1, AKAP12, AKAP8L, AKT1S1,
AKT2, ALDH18A1, ALG1, ALG1L2, ANK1, ANK3, ANKRD13D, ANLN, ANXA6, ANXA8, ANXA8L1, AOPEP, AP1B1, AP1M1, AP2M1, AP4M1, AP5S1, APEX1, APH1A, APOL1, APOL2, APRT, ARHGAP19, ARHGAP45, ARHGDIA,
ARHGEF19, ARID5A, ARMC6, ARMCX5, ARPC1B, ARSJ, ARVCF, ASB6, ASB8, ATG4D, ATG9A, ATOH8, ATP1B1, ATP2B4, ATP5F1A, ATP5MC1, ATP5MC3, ATP5MF, ATP6V1D, ATP8B3, ATXN7L3, AURKA, AURKB, AXIN2, B2M,
B4GALNT1, BAD, BAG1, BAG3, BAG6, BAIAP2, BANF1, BAZ1A, BCAP31, BCAR1, BCKDHB, BCL2L12, BDH1, BID, BIRC5, BIRC6, BORCS8-MEF2B, BRMS1, BTRC, BUB1, CA12, CACNB3, CADPS2, CALD1, CALHM2,
CALM3, CALR, CAMK2G, CANT1, CAPN1, CAPZA2, CARD10, CARD9, CARHSP1, CASP1, CASP3, CASP8AP2, CASZ1, CAV1, CAVIN3, CBR1, CBX3, CBX5, CCAR2, CCDC107, CCDC24, CCDC80, CCDC85C, CCDC88C, CCHCR1,
CCNB1, CCNF, CCNO, CCT7, CD151, CD276, CD320, CD82, CD9, CD99L2, CDAN1, CDC123, CDC20, CDC25A, CDC42, CDC42EP4, CDCP1, CDH18, CDH24, CDH6, CDK11A, CDK11B, CDK2, CDK9, CELSR2,
CEMIP2, CENPF, CENPT, CENPX, CEP164, CFAP119, CFAP157, CHID1, CHMP6, CHRNA5, CHST12, CIC, CISD1, CKLF, CLASRP, CLCN2, CLIC1, CLN3, CLPB, CMBL, CMKLR1, CMTM3, CNN2, CNN3, CNNM3,
CNP, COMMD4, COMMD5, COMMD9, COMTD1, COPE, COPS4, CORO1B, COX7A2, COX7A2P2, CPA4, CPOX, CPSF1, CPSF4, CRELD2, CRYZ, CS, CSE1L, CSF1, CSPG4, CSTB, CSTF3, CTDSPL, CTNNAL1, CTNNB1,
CUEDC2, CUL1, CUL2, CYB561, CYB561A3, CYB561D2, CYC1, CYP51A1, DAG1, DAPK3, DBNL, DCAF1, DCBLD1, DCK, DDOST, DDR1, DDX23, DDX39A, DDX54, DEDD2, DEF8, DENND2B, DGAT1, DGCR2, DGCR8,
DGKI, DGKZ, DHRS4, DHRS4L1, DHRS4L2, DHRS7B, DHX30, DIAPH1, DIDO1, DIO2, DKK3, DMAC2, DNAJB11, DNAJB12, DNAJB5, DNM1, DNM3, DNMT1, DNMT3B, DONSON, DOT1L, DPP3, DRAP1, DTX2, DUT,
DYNC2I2, EBP, ECSIT, EDF1, EFEMP1, EGFLAM, EHD1, EHMT2, EIF2AK1, EIF4E2, EIF4G1, ELAC2, ELOF1, ELOVL1, ELOVL6, ELP6, EMB, EMC6, EMC8, EMP3, ENTPD6, ENY2, EPB41L1, EPHB2, EPHB6,
ERBB2, ERG, ERI3, ESPL1, ESRRA, ESS2, EVA1A, EVI2A, EXOSC2, EXT1, EXTL2, EYA1, FAABTP, FADS2, FASN, FASTK, FASTKD4, FAT1, FBXL19, FBXO44, FBXW5, FDFT1, FDPS, FDX2, FDXR,
FIZ1, FKBP2, FLOT2, FMNL2, FOXM1, FRMD6, FSD1, FSTL1, FURIN, FZD6, GABPA, GALNT14, GAS2L1, GBA1, GBP1, GBP2, GBP3, GCNT1, GDA, GDF11, GDPD5, GGT5, GLMP, GMFB, GNB1L,
GORASP1, GOT2, GPANK1, GPAT4, GPM6B, GPSM2, GRB2, GRPEL1, GRPEL2, GRWD1, GSDMD, GSKIP, GSTO1, GTF3C5, GTPBP6, GUCD1, H2AC4, H2AC8, H2AX, H2AZ2, HASPIN, HAUS4, HCFC1, HDAC10, HDAC7,
HDGFL2, HDHD5, HEG1, HEXB, HFE, HMG20B, HMGB1, HMGB3, HMGCS1, HMGN3, HNRNPA2B1, HNRNPAB, HNRNPF, HNRNPM, HNRNPR, HOXC6, HOXC9, HS2ST1, HSBP1L1, HSPB1, HSPBP1, HSPE1, HSPH1, HYAL2, HYI,
ID3, IFFO1, IGBP1, IGBP1C, IGFBP6, IGSF3, IL17RA, IL4R, ILF3, IMPA2, IMPDH1, INCENP, INF2, INSIG1, INTS5, IRF3, IRF7, ISOC2, ITFG2, ITGB1BP1, ITGBL1, ITM2C, JADE2, JMJD6, JPT1,
JRK, KCNIP3, KCTD10, KCTD20, KDELR3, KDM2A, KHDC1, KHDC1L, KHK, KHSRP, KIAA0930, KIF18B, KIF23, KITLG, KLHDC3, KMT2E, KREMEN2, LACTB, LAMB3, LAMP2, LAMTOR4, LAPTM4B, LARS2, LAS1L, LCMT2,
LDLR, LGALS3BP, LIG4, LIMA1, LIMK2, LIN9, LLGL2, LMAN2, LMF2, LPCAT3, LPIN1, LPIN3, LRFN4, LRR1, LRRC20, LRRC45, LRWD1, LSM4, LSM6, LSP1, LSS, LTBR, LY6K, LZTR1, MAF1,
MAGED1, MAGED2, MAN2B1, MAN2B2, MANEAL, MAP2K4, MAP4K2, MAP7D1, MAPK7, MAPK8IP1, MBD3, MBOAT7, MCAT, MCL1, MCM3AP, MCM7, MDM4, MED6, MEF2B, MEIS1, MEMO1, MEN1, METTL13, MEX3D, MFN2,
MFSD12, MGAT1, MGAT5, MGP, MICA, MICALL2, MICB, MICU1, MIEF2, MIF, MIMS1, MINDY1, MKI67, MMAB, MOGS, MON1A, MPC2, MPP2, MREG, MRFAP1, MRFAP1L1, MRPL23, MRPL24, MRPL28, MRPL33,
MRPL34, MRPL36, MRPL39, MRPS12, MRPS24, MRPS34, MSRB3, MT-ATP6, MT-ATP8, MT-CO1, MT-CO2, MT-CO3, MT-CYB, MT-ND1, MT-ND3, MT-ND4, MT-ND5, MT-ND6, MTCH1, MTG2, MTX1, MUC1, MVD, MVK, MXD3,
MYBPC1, MYL6, MYL6B, MYO18A, NAB2, NABP2, NAGA, NAXE, NCAPD2, NCAPH, NCAPH2, NDC1, NDFIP2, NDUFA11, NDUFA2, NDUFC1, NDUFC2, NDUFC2-KCTD14, NDUFS3, NECTIN2, NEU1, NEXN, NFS1, NIBAN2, NIP7,
NLGN2, NOC2L, NOL12, NPC2, NPTN, NRBP1, NRDE2, NREP, NRM, NSDHL, NSUN2, NT5DC2, NT5E, NTMT1, NUDT16L1, NUDT2, NUP62, OAZ2, OBSL1, OCIAD2, OGFR, OMA1, OPN3, ORAI1, ORMDL2,
OSBPL5, OXLD1, PA2G4, PAFAH1B3, PAG1, PAIP2, PAK4, PALS1, PAM, PAQR4, PAXX, PBX1, PBXIP1, PCBP4, PCDH18, PCDH7, PCDH9, PCOLCE, PDAP1, PDE12, PDGFC, PDLIM4, PDZD7, PEDS1, PEDS1-UBE2V1,
PEG10, PELI3, PEX16, PFDN6, PHF1, PHF19, PHLDA3, PHLDB1, PHLDB2, PIF1, PIGQ, PIGS, PIGX, PIH1D1, PIM2, PIMREG, PISD, PITX2, PKMYT1, PKNOX1, PKP3, PLA2R1, PLAUR, PLCB3, PLCG1,
PLD2, PLEKHA7, PLEKHG4, PLEKHJ1, PLK1, PLOD2, PLPP1, PLPP2, PLS3, PLSCR4, PLXNB1, PLXND1, PML, PNKD, POLG, POLR1G, POLR2E, POLR2F, PON2, PPA1, PPFIA3, PPM1F, PPP1R13B, PPP1R18, PPP2CA,
PPP2R1A, PPP4C, PPP4R1, PPT1, PRC1, PRDX1, PRDX2, PRKAR1B, PRKCD, PRMT7, PRP4K, PRPF8, PRR14, PRSS12, PSD4, PSEN2, PSENEN, PSMA7, PSMB10, PSMC3, PSME3, PSMG2, PSRC1, PTBP1, PTGS1,
PTMA, PTMS, PTOV1, PTPA, PTPRC, PTPRS, PTTG1IP, PUF60, PUSL1, PYM1, QARS1, RAB34, RAB35, RAB8A, RABEP2, RABGGTA, RADX, RALY, RANBP1, RANBP3, RASSF1, RASSF4, RASSF5, RASSF7, RBM12,
RBM14, RBM14-RBM4, RBMX, RCC1, RCC1L, RECQL4, REEP4, REPIN1, REX1BD, RFC2, RFLNB, RFX5, RGL1, RGS12, RGS3, RHOT2, RIN2, RIPK4, RMI1, RNASEK, RNF130, RNF167, RNF40, ROMO1, ROS1,
RPL19, RPL27, RPLP1, RPLP2, RPN1, RPS10, RPS2, RPS9, RPUSD1, RRM2, RRN3, RRN3P2, RRP1B, RTN2, RUSC1, S100A4, SACS, SBNO2, SCAMP2, SCAND1, SCAP, SCARA3, SCARB1, SCNN1A, SCYL1,
SDC1, SDC4, SEC62, SELENOW, SEMA3F, SEMA4F, SEMA7A, SERGEF, SFXN5, SGK1, SGSM3, SH2B1, SH3BGRL3, SHMT1, SHROOM3, SIGIRR, SIRPA, SIRT6, SKP2, SLC10A3, SLC12A8, SLC14A1, SLC17A9, SLC19A1, SLC25A1,
SLC25A32, SLC25A4, SLC26A11, SLC27A3, SLC29A3, SLC2A1, SLC2A6, SLC2A8, SLC35F2, SLC37A4, SLC38A10, SLC39A1, SLC39A10, SLC39A13, SLC39A3, SLC39A8, SLC41A3, SLC46A1, SLC8A1, SLC8B1, SLF1, SMAD6, SMIM12, SMPD4, SMTN,
SNCA, SNRNP35, SNRNP70, SNRPB, SNRPD1, SNX21, SNX7, SPACA6, SPAG5, SPAG7, SPARC, SPATA33, SPC24, SPECC1, SPHK1, SPNS1, SREBF1, SRM, SRRM3, SRRT, SRSF1, SSH3, SSNA1, ST3GAL5, ST3GAL6,
ST6GALNAC6, STARD3, STARD4, STEAP3, STK25, STOML1, STOML2, STT3B, STUB1, SURF4, SURF6, SYDE1, SYNGR2, SYNPO, SYT12, SZRD1, TAPBP, TARBP2, TARS2, TBCCD1, TBCD, TBX3, TCAF1, TCF19, TCF4,
TEAD2, TEDC1, TEDC2, TENM2, TERF1, TEX264, TFDP1, TFDP3, TGM2, THOP1, TIMP2, TINAGL1, TK1, TLCD3A, TLE5, TLR4, TM4SF1, TM9SF2, TMA7, TMA7B, TMED2, TMED4, TMED7, TMED7-TICAM2, TMEM106C,
TMEM107, TMEM11, TMEM132A, TMEM135, TMEM143, TMEM177, TMEM201, TMEM248, TMEM39B, TMEM50A, TMEM69, TMEM9, TMPO, TMSB4X, TMUB1, TNFRSF11A, TNFRSF12A, TNFRSF1B, TNFRSF21, TNPO2, TNS2, TOMM40, TOMM40L, TONSL, TOR3A,
TP53, TPGS1, TPI1, TPM1, TPM2, TPM4, TPRN, TPST2, TRAF7, TRAM1L1, TRAPPC1, TRAPPC3, TRIM29, TRIM3, TRIP6, TRMT10A, TRMT112, TRMU, TROAP, TSFM, TSPAN14, TSPAN17, TSPAN3, TSPAN4, TTYH3,
TUBA1A, TUBA1B, TUBA1C, TUBA4A, TUBB6, TXNRD2, U2AF2, UBAC2, UBAP2L, UBE2C, UBE2T, UBL5, ULBP1, ULBP2, ULBP3, UNC119, UNC119B, UNC45A, UNG, UQCC3, UQCR10, URGCP, UROD, USB1, USF1,
USP11, USP2, USP5, VAC14, VANGL1, VCL, VCP, VIPR1, VPS16, VSIG10, VSTM2L, WASHC2A, WASHC2C, WDR18, WDR6, WFS1, WLS, YEATS4, YJU2B, ZBTB4, ZCCHC10, ZCCHC17, ZDHHC16, ZDHHC20, ZDHHC3,
ZDHHC5, ZDHHC8, ZFTA, ZFYVE19, ZFYVE27, ZMYND19, ZNF174, ZNF281, ZNF394, ZNFX1, ZWINT

Study: PMC10103842
